Cell type: Natural killer cell, Breast
Species: Homo sapiens
Database: CellMarker 2.0
Cell Ontology: CL:0000623
Papers: CD56+ immune cell infiltration and MICA are decreased in breast lobules with fibrocystic changes. Breast cancer research and treatment 2017 (PMID 29090365) | A single-cell RNA expression atlas of normal, preneoplastic and tumorigenic states in the human breast. The EMBO journal 2021 (PMID 33950524) | Roles of HLA-G/KIR2DL4 in Breast Cancer Immune Microenvironment. Frontiers in immunology 2022 (PMID 35185887)
Tissue: Breast
Condition: normal

Marker genes (4):
- KIR2DL4 (killer cell immunoglobulin like receptor, two Ig domains and long cytoplasmic tail 4): review (PMID 35185887)
- NKG7 (natural killer cell granule protein 7): experiment (PMID 33950524)
- NCAM1 (neural cell adhesion molecule 1): reported as CD56; experiment (PMID 29090365)
- HAVR2C: experiment (PMID 33950524)
